Organism: Homo sapiens
Source: DISEASES (Jensen lab), knowledge channel; confidence from 1 to 5

Genes annotated directly (1):
- TEK (TEK receptor tyrosine kinase): confidence 5, MedlinePlus

Term: vein disease
A vascular disease that is located in a vein.
Identifier: DOID:866
Parent terms: is a vascular disease
Child terms with annotated genes: multiple cutaneous and mucosal venous malformations (1)
